Organism: Homo sapiens
Source: DisGeNET, all sources
Class: Disease or Syndrome

Score 0.3 or more (1):
- NPHS1 (NPHS1 adhesion molecule, nephrin)

Score 0.1 to 0.3 (1):
- ACE (angiotensin I converting enzyme)

Score below 0.1, mostly text-mined (83):
- ABCB1 (ATP binding cassette subfamily B member 1)
- NPHS2 (NPHS2 stomatin family member, podocin)
- IL4 (interleukin 4)
- IL6 (interleukin 6)
- IL13 (interleukin 13)
- TBC1D9 (TBC1 domain family member 9)
- ACTN4 (actinin alpha 4)
- HLA-DRB1 (major histocompatibility complex, class II, DR beta 1)
- STAT6 (signal transducer and activator of transcription 6)
- IGAN1 (IgA nephropathy)
- CMIP (c-Maf inducing protein)
- ALB (albumin)
- APOE (apolipoprotein E)
- MS4A1 (membrane spanning 4-domains A1)
- CD80 (CD80 molecule)
- F5 (coagulation factor V)
- IL17A (interleukin 17A)
- TLR3 (toll like receptor 3)
- TNF (tumor necrosis factor)
- CABIN1 (calcineurin binding protein 1)
- KRT20 (keratin 20)
- ACE2 (angiotensin converting enzyme 2)
- RBM45 (RNA binding motif protein 45)
- C5AR1 (complement C5a receptor 1)
- CD247 (CD247 molecule)
- CCN2 (cellular communication network factor 2)
- EDN1 (endothelin 1)
- EDNRA (endothelin receptor type A)
- EGF (epidermal growth factor)
- FCGR2A (Fc gamma receptor IIa)
- FCGR3A (Fc gamma receptor IIIa)
- FCGR3B (Fc gamma receptor IIIb)
- GATA3 (GATA binding protein 3)
- NR3C1 (nuclear receptor subfamily 3 group C member 1)
- GSTT1 (glutathione S-transferase theta 1)
- HLA-DQA1 (major histocompatibility complex, class II, DQ alpha 1)
- HPX (hemopexin)
- HSP90AA1 (heat shock protein 90 alpha family class A member 1)
- IL1B (interleukin 1 beta)
- IL18 (interleukin 18)
- INS (insulin)
- KRT31 (keratin 31)
- LPA (lipoprotein(a))
- MAF (MAF bZIP transcription factor)
- MIF (macrophage migration inhibitory factor)
- MSN (moesin)
- MTHFR (methylenetetrahydrofolate reductase)
- NAGLU (N-acetyl-alpha-glucosaminidase)
- SERPINA1 (serpin family A member 1)
- PLG (plasminogen)
- POMC (proopiomelanocortin)
- PON1 (paraoxonase 1)
- REN (renin)
- SCN7A (sodium voltage-gated channel alpha subunit 7)
- SOD2 (superoxide dismutase 2)
- SPP1 (secreted phosphoprotein 1)
- STAT3 (signal transducer and activator of transcription 3)
- TLR4 (toll like receptor 4)
- TPT1 (tumor protein, translationally-controlled 1)
- TRPC6 (transient receptor potential cation channel subfamily C member 6)
- UCHL1 (ubiquitin C-terminal hydrolase L1)
- SCGB1A1 (secretoglobin family 1A member 1)
- VEGFA (vascular endothelial growth factor A)
- EZR (ezrin)
- VIM (vimentin)
- FGF23 (fibroblast growth factor 23)
- CDR3 (Cerebellar degeneration-related autoantigen-3)
- NR1I2 (nuclear receptor subfamily 1 group I member 2)
- PDPN (podoplanin)
- OGA (O-GlcNAcase)
- NES (nestin)
- PHB2 (prohibitin 2)
- DDN (dendrin)
- CD2AP (CD2 associated protein)
- GCA (grancalcin)
- HAVCR1 (hepatitis A virus cellular receptor 1)
- HPGDS (hematopoietic prostaglandin D synthase)
- LGALSL (galectin like)
- FOXP3 (forkhead box P3)
- SOST (sclerostin)
- NBAS (NBAS subunit of NRZ tethering complex)
- PDLIM2 (PDZ and LIM domain 2)
- ESPN (espin)

Disease: Nephrotic Syndrome, Minimal Change
UMLS: C1704321
